# TG(20:1(11Z)/24:1(15Z)/20:2n6)

Organism: Homo sapiens
Source: Harmonizome dataset HMDB Metabolites of Enzymes
Set type: metabolite
Association: protein-metabolite associations by manual literature curation
Measurement: association by literature curation

Genes (34):
- APOA1 (apolipoprotein A1)
- APOA4 (apolipoprotein A4)
- APOA5 (apolipoprotein A5)
- APOB (apolipoprotein B)
- APOC3 (apolipoprotein C3)
- APOE (apolipoprotein E)
- CD36 (CD36 molecule (CD36 blood group))
- CEL (carboxyl ester lipase)
- CES1 (carboxylesterase 1)
- CETP (cholesteryl ester transfer protein)
- CPT1A (carnitine palmitoyltransferase 1A)
- CPT1B (carnitine palmitoyltransferase 1B)
- CPT2 (carnitine palmitoyltransferase 2)
- DGAT1 (diacylglycerol O-acyltransferase 1)
- DGAT2 (diacylglycerol O-acyltransferase 2)
- LIPA (lipase A, lysosomal acid type)
- LIPC (lipase C, hepatic type)
- LIPE (lipase E, hormone sensitive type)
- LIPF (lipase F, gastric type)
- LIPG (lipase G, endothelial type)
- LPL (lipoprotein lipase)
- MGLL (monoglyceride lipase)
- MOGAT1 (monoacylglycerol O-acyltransferase 1)
- MOGAT2 (monoacylglycerol O-acyltransferase 2)
- MOGAT3 (monoacylglycerol O-acyltransferase 3)
- MTTP (microsomal triglyceride transfer protein)
- P4HB (prolyl 4-hydroxylase subunit beta)
- PLB1 (phospholipase B1)
- PNLIP (pancreatic lipase)
- PNLIPRP1 (pancreatic lipase related protein 1)
- PNLIPRP2 (pancreatic lipase related protein 2 (gene/pseudogene))
- PNPLA3 (patatin like domain 3, 1-acylglycerol-3-phosphate O-acyltransferase)
- PNPLA4 (patatin like domain 4, phospholipase and triacylglycerol lipase)
- SLC27A1 (solute carrier family 27 member 1)

Link: http://www.hmdb.ca/metabolites/HMDB50572
